Organism: Homo sapiens
Source: Human Phenotype Ontology gene annotations

Genes with this phenotype in their diseases (28):
- AP1S2 (adaptor related protein complex 1 subunit sigma 2): syndromic X-linked intellectual disability 5 (OMIM:304340, 2/5)
- TPRKB (TP53RK binding protein): Galloway-Mowat syndrome (ORPHA:2065, occasional)
- CLCN3 (Cl-/H+ antiporter 3): neurodevelopmental disorder with hypotonia and brain abnormalities (OMIM:619512, 1/9)
- SF3B4 (splicing factor 3b subunit 4): Nager acrofacial dysostosis (OMIM:154400); Acrofacial dysostosis, Rodríguez type (ORPHA:1788, frequent)
- FANCB (FA complementation group B): VACTERL with hydrocephalus (ORPHA:3412, very frequent)
- IFT56 (intraflagellar transport 56): biliary, renal, neurologic, and skeletal syndrome (OMIM:619534, 1/1)
- CHD7 (chromodomain helicase DNA binding protein 7): CHARGE syndrome (ORPHA:138, occasional)
- PLCH1 (phospholipase C eta 1): holoprosencephaly 14 (OMIM:619895, 1/4)
- POLR1A (RNA polymerase I subunit A): acrofacial dysostosis Cincinnati type (OMIM:616462, 1/1)
- OSGEP (O-sialoglycoprotein endopeptidase): Galloway-Mowat syndrome (ORPHA:2065, occasional)
- LAGE3 (L antigen family member 3): Galloway-Mowat syndrome (ORPHA:2065, occasional)
- L1CAM (L1 cell adhesion molecule): X-linked hydrocephalus with stenosis of the aqueduct of Sylvius (OMIM:307000, 2/5); Hydrocephalus with stenosis of the aqueduct of Sylvius (ORPHA:2182, very frequent)
- SEMA3E (semaphorin 3E): CHARGE syndrome (ORPHA:138, occasional)
- NUP133 (nucleoporin 133): Galloway-Mowat syndrome (ORPHA:2065, occasional)
- NF1 (neurofibromin 1): neurofibromatosis type 1 (OMIM:162200)
- FGFR2 (fibroblast growth factor receptor 2): Pfeiffer syndrome type 3 (ORPHA:93260, very frequent); Pfeiffer syndrome type 1 (ORPHA:93258, occasional); Pfeiffer syndrome type 2 (ORPHA:93259, frequent)
- WDR73 (WD repeat domain 73): Galloway-Mowat syndrome (ORPHA:2065, occasional)
- FGFR1 (fibroblast growth factor receptor 1): Pfeiffer syndrome type 1 (ORPHA:93258, occasional)
- NUP107 (nucleoporin 107): Galloway-Mowat syndrome (ORPHA:2065, occasional)
- ZIC3 (Zic family zinc finger 3): heterotaxy, visceral, 1, X-linked (OMIM:306955, 1/2)
- GON7 (GON7 subunit of KEOPS complex): Galloway-Mowat syndrome (ORPHA:2065, occasional)
- ROBO1 (roundabout guidance receptor 1): neurooculorenal syndrome (OMIM:620305, 1/7)
- DONSON (DNA replication fork stabilization factor DONSON): microcephaly-micromelia syndrome (OMIM:251230)
- WDR4 (WDR4 tRNA N7-guanosine methyltransferase non-catalytic subunit): Galloway-Mowat syndrome (ORPHA:2065, occasional)
- YRDC (yrdC N6-threonylcarbamoyltransferase domain containing): Galloway-Mowat syndrome (ORPHA:2065, occasional)
- SLC12A6 (solute carrier family 12 member 6): Corpus callosum agenesis-neuronopathy syndrome (ORPHA:1496, frequent)
- TP53RK (TP53 regulating kinase): Galloway-Mowat syndrome (ORPHA:2065, occasional)
- SMARCC1 (SWI/SNF related BAF chromatin remodeling complex subunit C1): hydrocephalus, congenital, 5, susceptibility to (OMIM:620241)

Phenotype: Aqueductal stenosis
Stenosis of the cerebral aqueduct (also known as the mesencephalic duct, aqueductus mesencephali, or aqueduct of Sylvius), which connects the third cerebral ventricle in the diencephalon to the fourth ventricle, which is between the pons and cerebellum.
Identifier: HP:0002410
Synonyms: Aqueduct of Sylvius stenosis; Aqueduct stenosis; Narrowing of aqueduct of Sylvius
Parent terms: is a Abnormal cerebral ventricle morphology
